DG(18:0/0:0/20:2n6)
Homo sapiens, Harmonizome dataset HMDB Metabolites of Enzymes

Link: http://www.hmdb.ca/metabolites/HMDB56050
Set type: metabolite
Association: protein-metabolite associations by manual literature curation
Measurement: association by literature curation

Genes (108):
- AGK (acylglycerol kinase)
- AKAP13 (A-kinase anchoring protein 13)
- ARAF (A-Raf proto-oncogene, serine/threonine kinase)
- ARHGAP29 (Rho GTPase activating protein 29)
- ARHGAP45 (Rho GTPase activating protein 45)
- ARHGEF2 (Rho/Rac guanine nucleotide exchange factor 2)
- ARHGEF28 (Rho guanine nucleotide exchange factor 28)
- AWAT1 (acyl-CoA wax alcohol acyltransferase 1)
- AWAT2 (acyl-CoA wax alcohol acyltransferase 2)
- BRAF (B-Raf proto-oncogene, serine/threonine kinase)
- CDC42BPA (CDC42 binding protein kinase alpha)
- CDC42BPB (CDC42 binding protein kinase beta)
- CDC42BPG (CDC42 binding protein kinase gamma)
- CDIPT (CDP-diacylglycerol--inositol 3-phosphatidyltransferase)
- CDS1 (CDP-diacylglycerol synthase 1)
- CDS2 (CDP-diacylglycerol synthase 2)
- CEL (carboxyl ester lipase)
- CHPT1 (choline phosphotransferase 1)
- CIT (citron rho-interacting serine/threonine kinase)
- DAGLA (diacylglycerol lipase alpha)
- DAGLB (diacylglycerol lipase beta)
- DEF8 (differentially expressed in FDCP 8 homolog)
- DGAT1 (diacylglycerol O-acyltransferase 1)
- DGAT2 (diacylglycerol O-acyltransferase 2)
- DGAT2L6 (diacylglycerol O-acyltransferase 2 like 6)
- DGKA (diacylglycerol kinase alpha)
- DGKB (diacylglycerol kinase beta)
- DGKD (diacylglycerol kinase delta)
- DGKE (diacylglycerol kinase epsilon)
- DGKG (diacylglycerol kinase gamma)
- DGKH (diacylglycerol kinase eta)
- DGKI (diacylglycerol kinase iota)
- DGKK (diacylglycerol kinase kappa)
- DGKQ (diacylglycerol kinase theta)
- GAL3ST1 (galactose-3-O-sulfotransferase 1)
- GMIP (GEM interacting protein)
- KSR1 (kinase suppressor of ras 1)
- KSR2 (kinase suppressor of ras 2)
- LIPC (lipase C, hepatic type)
- LIPE (lipase E, hormone sensitive type)
- LIPF (lipase F, gastric type)
- LIPG (lipase G, endothelial type)
- LPL (lipoprotein lipase)
- MOGAT1 (monoacylglycerol O-acyltransferase 1)
- MOGAT2 (monoacylglycerol O-acyltransferase 2)
- MOGAT3 (monoacylglycerol O-acyltransferase 3)
- MYO9B (myosin IXB)
- PCYT1A (phosphate cytidylyltransferase 1A, choline)
- PGS1 (phosphatidylglycerophosphate synthase 1)
- PITPNM1 (phosphatidylinositol transfer protein membrane associated 1)
- PLCB1 (phospholipase C beta 1)
- PLCB2 (phospholipase C beta 2)
- PLCB3 (phospholipase C beta 3)
- PLCB4 (phospholipase C beta 4)
- PLCD1 (phospholipase C delta 1)
- PLCD3 (phospholipase C delta 3)
- PLCD4 (phospholipase C delta 4)
- PLCE1 (phospholipase C epsilon 1)
- PLCG1 (phospholipase C gamma 1)
- PLCG2 (phospholipase C gamma 2)
- PLCH1 (phospholipase C eta 1)
- PLCH2 (phospholipase C eta 2)
- PLCZ1 (phospholipase C zeta 1)
- PLEKHM1 (pleckstrin homology and RUN domain containing M1)
- PLEKHM3 (pleckstrin homology domain containing M3)
- PLPP1 (phospholipid phosphatase 1)
- PLPP2 (phospholipid phosphatase 2)
- PLPP3 (phospholipid phosphatase 3)
- PNLIP (pancreatic lipase)
- PNLIPRP1 (pancreatic lipase related protein 1)
- PNLIPRP2 (pancreatic lipase related protein 2 (gene/pseudogene))
- PNLIPRP3 (pancreatic lipase related protein 3)
- PNPLA2 (patatin like domain 2, triacylglycerol lipase)
- PNPLA3 (patatin like domain 3, 1-acylglycerol-3-phosphate O-acyltransferase)
- PNPLA4 (patatin like domain 4, phospholipase and triacylglycerol lipase)
- PRKCA (protein kinase C alpha)
- PRKCB (protein kinase C beta)
- PRKCD (protein kinase C delta)
- PRKCE (protein kinase C epsilon)
- PRKCG (protein kinase C gamma)
- PRKCH (protein kinase C eta)
- PRKCI (protein kinase C iota)
- PRKCQ (protein kinase C theta)
- PRKCZ (protein kinase C zeta)
- PRKD1 (protein kinase D1)
- PRKD2 (protein kinase D2)
- PRKD3 (protein kinase D3)
- RAF1 (Raf-1 proto-oncogene, serine/threonine kinase)
- RAPGEF2 (Rap guanine nucleotide exchange factor 2)
- RASGRP1 (RAS guanyl releasing protein 1)
- RASGRP2 (RAS guanyl releasing protein 2)
- RASGRP4 (RAS guanyl releasing protein 4)
- RASSF1 (Ras association domain family member 1)
- ROCK1 (Rho associated coiled-coil containing protein kinase 1)
- ROCK2 (Rho associated coiled-coil containing protein kinase 2)
- SGMS1 (sphingomyelin synthase 1)
- SGMS2 (sphingomyelin synthase 2)
- SLC27A1 (solute carrier family 27 member 1)
- STAC3 (SH3 and cysteine rich domain 3)
- TNS2 (tensin 2)
- TRPC3 (transient receptor potential cation channel subfamily C member 3)
- TRPC6 (transient receptor potential cation channel subfamily C member 6)
- TRPC7 (transient receptor potential cation channel subfamily C member 7)
- UNC13A (unc-13 homolog A)
- UNC13B (unc-13 homolog B)
- UNC13C (unc-13 homolog C)
- VAV2 (vav guanine nucleotide exchange factor 2)
- VAV3 (vav guanine nucleotide exchange factor 3)
